GO term: riboflavin kinase activity
Species: Bos taurus
Database: Gene Ontology annotations
Description: Catalysis of the reaction: ATP + riboflavin = ADP + FMN + 2 H+.
Identifier: GO:0008531
Parent terms: is a kinase activity; is a phosphotransferase activity, alcohol group as acceptor
Aspect: molecular function
Evidence codes: IBA biological aspect of ancestor; IEA electronic annotation

Genes annotated directly (1):
- RFK (riboflavin kinase): enables, IEA; IBA
